Compound: PD006883
Species: Homo sapiens
Database: Probes & Drugs

Targets (4):
- PTPN2 (protein tyrosine phosphatase non-receptor type 2): biochemical pActivity 5.19
- PTPN11 (protein tyrosine phosphatase non-receptor type 11): biochemical pActivity 4.04
- PTPN1 (protein tyrosine phosphatase non-receptor type 1): biochemical pActivity 5.59
- PTPN6 (protein tyrosine phosphatase non-receptor type 6): biochemical pActivity 4.51
